# chordoma

Organism: Homo sapiens
Source: Harmonizome dataset DISEASES Text-mining Gene-Disease Association Evidence Scores
Set type: disease
Association: gene-disease associations from automated text-mining of biomedical literature
Measurement: association by text-mining

A notochordal cancer that derives_from cellular remnants of the notochord. (Human Disease Ontology, DOID_3302)

Genes (132):
TMEM144, PDGFRB, MET, KRT8, ALG11, KRT7, MTAP, SMARCB1, ENO2, CDKN2B, EGFR, S100P, MTOR, VIM, PDGFRA, CD24, GFAP, UCHL3, UGDH, RAB38, SYP, PTEN, TNFRSF9, CDH2, CDH1,
LGALS3, KRT20, VAMP8, ONECUT3, DLEC1, EIF4EBP1, PIR, PDGFB, MFGE8, KRT84, CELSR3, IVD, EWSR1, MMP19, AKT1, TFE3, TSC2, CTNNB1, TACSTD2, RPS6KB1, EIF4E, TES, B3GAT1, PLAU, KRT19,
ASPSCR1, CFAP74, CYS1, PDPN, MMP1, PPP2CB, TP53, FRS2, KDR, DVL1, TNS1, KRT83, BAD, TNFRSF8, NHERF1, PGR, RECK, MMP2, SOX2, CD68, HGS, HIC1, NT5E, RARRES2, MIR31,
MIR222, CD34, PYGB, SETD1A, PYGL, STAT3, MMP9, CHGA, MTA1, MDM2, ACAN, CNOT2, HDAC4, TNFRSF14, PYGM, MLANA, ETS2, MC1R, SALL4, KRT1, SMUG1, PDCD4, KRT5, HDAC6, FGFR4,
ANO1, FSCN3, HRAS, PIK3CA, NONO, RDX, CLEC3A, CLEC2B, B4GALT5, FOXO4, HAVCR1, FSCN2, PAX7, AMD1, SPHK1, SERPINA6, NOTCH1, CTSB, CLEC10A, CCL3, AQP1, ESR1, MAP2, EPCAM, MKI67,
FSCN1, SOX9, FHIT, MMP14, PCNA, SERPINE1, TIMP1
